regulation of mitotic spindle organization
Mus musculus, Gene Ontology annotations

Any process that modulates the rate, frequency or extent of the assembly, arrangement of constituent parts, or disassembly of the microtubule spindle during a mitotic cell cycle.

Identifier: GO:0060236
Synonyms: regulation of mitotic spindle organisation
Parent terms: is a regulation of spindle organization
Regulates: regulates mitotic spindle organization
Child terms with annotated genes: regulation of mitotic spindle assembly (22)
Aspect: biological process
Evidence codes: IBA biological aspect of ancestor; IEA electronic annotation; IMP mutant phenotype; ISO sequence orthology; ISS sequence or structural similarity; NAS non-traceable author statement

Genes annotated directly (13):
- Ankrd53 (ankyrin repeat domain 53): involved in, ISS; IBA; ISO
- Sass6 (SAS-6 centriolar assembly protein): involved in, NAS PMID:17576815
- Parp3 (poly (ADP-ribose) polymerase family, member 3): acts upstream of or within, ISO
- Nup62 (nucleoporin 62): involved in, IEA; ISO
- Tpx2 (TPX2, microtubule-associated): involved in, IMP PMID:18663142; IEA
- Cpap (centrosome assembly and centriole elongation protein): involved in, NAS PMID:17576815
- Tacc3 (transforming, acidic coiled-coil containing protein 3): involved in, ISO
- Cltc (clathrin heavy chain): involved in, IEA; ISO
- Pkd1 (polycystin 1, transient receptor potential channel interacting): acts upstream of or within, IMP PMID:21685914
- Bora (bora, aurora kinase A activator): involved in, ISS; IBA; IEA; ISO
- Map9 (microtubule-associated protein 9): involved in, IEA; ISO
- Stil (Scl/Tal1 interrupting locus): involved in, NAS PMID:17576815
- Fsd1 (fibronectin type 3 and SPRY domain-containing protein): involved in, IBA; IEA; ISO

Genes annotated directly: involved in, ISS; IEA; ISO (7):
Dctn1, Dync1h1, Gnai1, Gpsm2, Numa1, Psrc1, Rae1

Complexes and other annotated entities (1):
- CPAP-STIL complex: involved in, NAS PMID:17576815

Further genes annotated to more specific terms (22):
- Ccsap (centriole, cilia and spindle associated protein)
- Cep97 (centrosomal protein 97)
- Chmp1a (charged multivesicular body protein 1A)
- Chmp1b (charged multivesicular body protein 1B)
- Chmp2a (charged multivesicular body protein 2A)
- Chmp2b (charged multivesicular body protein 2B)
- Chmp3 (charged multivesicular body protein 3)
- Chmp4c (charged multivesicular body protein 4C)
- Chmp5 (charged multivesicular body protein 5)
- Chmp6 (charged multivesicular body protein 6)
- Chmp7 (charged multivesicular body protein 7)
- Drg1 (developmentally regulated GTP binding protein 1)
- Eml3 (echinoderm microtubule associated protein like 3)
- Hnrnpu (heterogeneous nuclear ribonucleoprotein U)
- Hspa1a (heat shock protein family A (Hsp70) member 1A)
- Hspa1b (heat shock protein family A (Hsp70) member 1B)
- Nat9 (N-acetyltransferase 9 (GCN5-related, putative))
- Plk1 (polo like kinase 1)
- Rcc1 (regulator of chromosome condensation 1)
- Ripor2 (RHO family interacting cell polarization regulator 2)
- Tpr (translocated promoter region, nuclear basket protein)
- Vps4b (vacuolar protein sorting 4B)
